osteogenesis imperfecta type 19
Homo sapiens, Alliance of Genome Resources disease annotations

An osteogenesis imperfecta characterized by prenatal fractures and generalized osteopenia, with severe short stature in adulthood, variable scoliosis and pectal deformity, and marked anterior angulation of the tibia that has material basis in hemizygous mutation in MBTPS2 on chromosome Xp22.12.

Identifier: DOID:0111847
Synonyms: OI19; osteogenesis imperfecta type XIX
Parent terms: is a X-linked recessive disease; is a osteogenesis imperfecta
Evidence codes: IAGP association of genotype and phenotype

Associated genes (1):
- MBTPS2 (membrane bound transcription factor peptidase, site 2): implicated, IAGP
